Gene set: adipocyte
Species: Homo sapiens
Database: Harmonizome dataset TISSUES Text-mining Tissue Protein Expression Evidence Scores
Description: One of the fat-laden cells making up adipose tissue. (BRENDA Tissue and Enzyme Source Ontology, BTO_0000443)
Set type: tissue
Association: protein-tissue associations from automated text-mining of biomedical literature
Measurement: association by text-mining

Genes (1109):
INS, LEP, PPARG, LIPE, INSR, FABP4, UCP1, LPL, RETN, PLIN1, IRS1, FASN, LEPR, AKT1, SREBF1, PNPLA2, GOT2, PPARA, ADRB3, CFD, NAMPT, SLC2A1, DLK1, TNF, PRDM16,
ADIPOR1, PDE3B, ADIPOR2, CIDEC, UCP2, RBP4, SCD, IRS2, CD36, IL6, IGF1, CEBPD, ADA, FGF21, RUNX2, SCARB2, PLIN2, THY1, STX4, SCARB1, CD34, SERPINE1, GCG, CCL2, LPIN1,
WNT10B, CD44, HSD11B1, ADD1, AOC2, HCAR2, RARRES2, FOXO1, RHOQ, AOC3, UCP3, AGT, BGLAP, STXBP3, SIRT1, CEBPB, GHRL, STAT3, CAV1, AQP7, SOCS3, ALPL, AKT2, ALPG, ALPP,
POMC, ACLY, ADIG, DGAT1, SLC27A1, PTPN1, TBC1D4, LNPEP, ANGPTL4, GPC3, ADCY2, AGPAT2, JAK2, ADIPOQ, MTOR, CRP, ALB, SLC2A4, SERPINA12, PLIN4, AEBP1, ATIC, TSHR, BSCL2, CBL,
ADRB2, PPARGC1A, JUN, NR3C1, PPARD, G0S2, ADRB1, NPY, ACACA, PLIN3, AZGP1, BMP2, SLC25A19, FOXC2, MCAM, LYRM1, ZNF423, ITLN1, SP7, HCAR1, GIP, NRIP1, MIXL1, DGAT2, VAMP3,
HBA1, C5AR2, KLF15, STEAP4, GK, HBA2, FABP5, G6PD, RXRA, MYOD1, NANOG, CNR1, GHR, RPS6KB1, TGFB1, CMKLR1, ACSL1, CAVIN1, DDIT3, TLR4, FFAR2, APOE, NES, H6PD, PDE3A,
TFRC, PNPLA3, LGALS12, STXBP4, SORBS1, LCN2, INPPL1, FN1, OGT, CREB1, CPT1A, FGF2, ERP44, CD68, EIF4EBP1, PNLIP, ESR1, RAB10, SPARC, ABCA1, IL1B, USF1, SOX2, STAT5A, SLC27A4,
TFAM, SLC2A2, ST13, PC, RPS6, DECR1, VAMP2, CHKB, SRC, PLEK, LDLR, MSTN, TMEM26, FGF1, MAPK8, FOXP2, INSIG1, LMNA, MYF5, CAV2, PLAAT3, CAPN10, APLNR, PTH, PLIN5,
SNAP23, FABP3, BMP4, ABHD5, IGF1R, TF, SOX9, KLB, IL11, FFAR4, APOA1, NR1H3, INSIG2, TBC1D1, EHD2, APOB, MC4R, PYGM, ADCY4, PYGB, NOS3, PYGL, VEGFA, SIK2, PSMC6,
HK1, ESRRA, STK11, VCAM1, GATA2, LPA, PDPK1, ADORA1, PLG, SREBF2, GIPR, GAPDH, ACTG1, NRF1, ADIRF, NPS, CCND1, NUTF2, SFRP5, AGRP, PTEN, CIDEA, NT5E, STX6, CAV3,
SPP1, DENND4C, PTPN11, GH1, LRRC8C, NSF, ADCY7, CSN1S1, SLC10A2, LPIN3, ARF6, ADCY3, SCD5, DIO2, MC5R, GRB2, GPD1, EBF1, ACTB, FTO, TRARG1, PTPN3, ADCY5, PIK3R1, G6PC1,
CASP3, ELOVL3, BMP7, MGLL, IGFBP3, CALM3, CALM2, MAPK3, CALM1, PTPA, ADCY8, LPIN2, ADCY1, VLDLR, ADCY9, PTGS2, SORT1, GSTA4, VDR, NR3C2, HOXC9, FOS, HMGA2, EDN1, GDI1,
NOC3L, CISH, PYY, FNDC5, GHSR, REPIN1, ACE, PIGP, IBSP, IGF2, CETP, PMP2, GSK3B, SIRT2, HDAC3, SUCLG2, ANGPTL2, CDH13, MYOG, CES1, NCOR1, PID1, MDH1, IKBKB, ADCY10,
PROM1, MC2R, CS, SLC2A5, SOD2, NPPA, TBX15, MDH2, ATF3, TLR2, STAT1, TFAP2B, MMP2, GPIHBP1, GSTA3, KL, HMOX1, EIF4E, GSTA2, RALGAPA2, APOC3, XBP1, PPP1R3C, TNFRSF1A, ADCY6,
GSTA1, MLXIPL, WNT3A, TNFRSF11B, GCK, PHB1, DNAH8, AR, SAR1A, HRAS, CIDEB, STAT5B, HIF1A, NR4A3, MYO1C, ATM, CAT, CARTPT, THRA, NGFR, PIK3CA, RB1, PCK1, MAPK14, OSM,
TBC1D13, KLF2, TIMP1, ACACB, CLIP3, PDE4A, AKT3, RAP2B, GNAQ, RAB1B, CYP19A1, SHBG, ADRA2A, IARS1, RGS2, ARF3, PFKM, ENPP2, ITGAM, PTPRD, PTPN12, PPP1R3A, TAP1, IAPP, PLAG1,
RPTOR, FTH1, KLF7, GDI2, MMP9, GPR84, SSX2IP, CES3, GRB10, IDE, GPR39, GDF3, MDM2, ADGRE1, SIRT3, SAA1, CCK, ABCG1, NOX4, PRL, TCF7L2, CNTF, NOD1, MYO1E, OR8S1,
MAP4K4, ZIC1, TP53, AHSG, AKR1C3, PNPLA8, ICAM1, C14orf180, LRP6, TNFRSF1B, LIFR, NDN, MMP3, CCDC3, ENO2, CA3, ABHD15, ME1, DOC2B, EHBP1, FTL, C3, SFRP1, PKM, CTF1,
LGALS4, RBP1, CRTC2, TRIM35, EEA1, RETNLB, HDAC9, ACOX1, TGFB3, SST, GNA15, LOX, PIK3CB, HK2, CDK4, HP, IDH2, DLX5, GNA11, ACAN, EBF2, EHD1, PCNA, APOC2, RAPGEF1,
HPR, CXCL12, PGF, H3-7, DPP4, M6PR, COG2, RPIA, THRAP3, H3-3B, H3-3A, TWIST1, BAX, GDF2, AGTR1, IFI27L2, GPAT3, MOGAT2, ESRRG, RAB18, DVL2, GAB1, REN, KLF5, KLF4,
CCL5, IGFBP2, MGAM, COX4I1, IGFBP1, MC3R, HSD11B2, CRK, MTARC2, KLK15, FYN, IRS4, DLK2, PKLR, TSPO, HOXC8, ADM, CPEB1, PRKAR2B, GFOD2, PAX7, DBI, E2F4, BBS12, TSC2,
TYK2, ZFP14, GLP1R, NR1H4, WNT10A, EPHX2, AQP3, LHX8, PRKAA1, CASR, TRIP10, LIPA, SIRT6, NOTCH1, ESR2, APOA2, ZNF467, MOGAT1, CXCL8, AKR1C2, GPBAR1, ADAM17, S100B, DKK1, GFAP,
CCR2, THRSP, PLA2G1B, NR2F2, AHR, WWTR1, EMD, ATG7, ME2, APMAP, GPX1, POU5F1B, RAB3D, CPT2, TP53I13, SLC2A12, CTSS, ZNF385A, ITGA5, SERPINA4, ELAVL1, HDAC1, ARID5B, HBEGF, LRP5,
SP1, GLB1, RNASEH2A, VWF, GCNT2, SMAP2, ELOVL6, NCOA1, ANXA5, PIK3R2, CTDSP1, AP1S3, COL1A1, IGF2R, NFATC4, PDHB, GATA4, RARS1, PTGDS, GGA2, SOCS2, MFN2, SKP2, SAA2, NOCT,
GPX4, MEST, ANGPTL3, TRIB3, C1QTNF3, PSPH, LPO, CYP27B1, NR0B2, FZD9, CDON, HIRA, CCL3, MAP2K3, SHOX2, CDC16, GSK3A, DFFA, ID3, AQP9, RAC1, THBS1, ACP3, RMI1, MSX2,
CXCL10, INHBB, KISS1, PDE5A, PLTP, FGFR1, PDZRN3, ALDH6A1, AP2B1, RPSA, TRO, SAT2, STRA6, CDO1, PCK2, C1QTNF9, SOST, TTR, GPX5, BMP6, ATF4, HMGCR, SLC2A8, H4C3, H4C2,
H4C1, H4C6, H4C5, H4C4, H4C12, H4C11, H4C9, H4C8, H4C15, H4C14, CDK2, H4C13, H4C16, MAPK9, WNT5A, ME3, SERTAD2, RAC3, ATG5, ANGPT1, NGF, TCF4, GGPS1, TXLNG, TNS1,
KHDRBS1, GNPAT, MOGAT3, NFKBIA, SH2B2, CCN5, EXOC7, SERF1A, SERF1B, PARP1, RUNX1T1, TERT, ZHX2, TNFRSF12A, MIF, TTC7B, STX16, ACVR1C, ARHGEF25, SYNCRIP, CRTC3, HTR2B, SIK1, STXBP1, PHLDB2,
FLT1, ARL15, RARA, FFAR1, H2BC1, TYRO3, SYP, FLOT1, JAZF1, MBTPS1, TXNIP, AMDHD1, CD4, COPZ1, NFIB, MECOM, DEPP1, CRH, F3, IL18, ASB6, GATA3, ATF2, GCGR, CCAR2,
NFIA, SFRP2, FSTL1, AACS, INTS11, GRN, ACKR1, PFKFB3, ALMS1, MIR346, ACAD10, DCN, DPEP3, KAT2B, PTGR3, MFN1, SHH, MTCH2, SLC2A4RG, P2RX5, ADCYAP1, FGF19, NLRP3, STEAP1, CALCA,
GPAM, RBP2, SETDB1, FUS, COL2A1, DLL1, SORBS2, TLE3, HCRT, ARRB1, PPP1R3D, NPR3, DPEP2, PTGIR, ZNF28, ATF6, PI3, WDTC1, RENBP, TSC22D3, PRR16, NR1D1, RIPK4, RPL13A, ZBTB42,
RAB8A, PAX6, POU5F1, EIF2AK3, MBOAT4, USF2, GOT1, SMAD3, BLCAP, TNFSF11, ASPSCR1, HAS2, EIF4EBP2, HSP90AA1, CD164, ARRDC4, VAMP1, MAP2K1, CCNG2, PPARGC1B, THBS2, NR5A1, ABCG2, MC1R, AXL,
ACADL, TMEM43, CEL, ZMPSTE24, HADH, KLF10, SRGN, F8, KEAP1, H2BC26, H2BC18, RELA, TNMD, COX7A1, H2BC9, CAST, ZC3H12A, H2BC5, ACSL3, EDNRA, CELF1, NFAT5, WNT5B, RALA, GAS6,
RPS19BP1, MTMR9, TAF13, ACTA1, PTK2B, ITIH5, OSBPL8, METRNL, CRAT, TMEM182, LGI3, MIR26B, ATP6AP2, AKR1C1, PGR, CDKN1A, MT2A, RASL12, FNDC3B, DNTT, ATP5ME, CDK20, CTBP1, MAGEE1, ARL4A,
MAP2, LGALS3, H2BC7, H2BC4, NGDN, MYF6, NDUFB9, DUSP9, HNF4A, AXIN1, MCHR1, FGF9, DHRS7C, ARG1, CXCL1, SLC25A10, TLR1, FGF10, BGN, STAT6, BHLHE22, GPR55, E2F8, CCN2, TCF7,
CSH1, KDR, PPY, LYZL1, SNAI2, GNRH1, SIK3, EGR1, NOS2, ERN1, CREBBP, TAF8, TM9SF3, SLC25A27, ACE2, CCND3, PRKG1, PTS, GLUL, EIF2S1, CPXM1, IL10, MED1, GFPT1, ZFTA,
MXD3, CD19, AKAP1, IL1A, FUT4, ADRA1D, CASP8, NUFIP1, PNPLA4, PDGFRB, RMDN3, GRB14, NUCB2, STX1A, ACSF2, TIMP2, APPL1, RAD51B, CARD17P, YWHAB, DPPA5, FGFR2, DNM2, PTMS, FOXG1,
PAX3, ERO1A, PXN, SGK1, FAAH, FA2H, PER2, DUOX2, NFIC, NFIX, DUOX1, SHMT2, KRT18, BMI1, DDT, TAB1, FITM2, OSBPL10, CHGA, SP3, GABPA, MTTP, TIMP3, EPOR, VAPA,
PDX1, FFAR3, NOG, MLANA, IL15, ELOVL1, EPSTI1, CRADD, SOS2, YIPF2, PROKR1, PTPRE, LPAR2, MAP3K13, NELL1, ELOVL2, CITED1, HES1, SFTPA1, MAP3K12, ELAVL2, FBLN2, ETV5, GREM1, GH2,
NAIP, PRLR, PDS5B, DHFR, ISG20, RAMP2, GNAI3, CENPV, CREBL2, BRD8, GPC4, GINS1, RAI14, INTS6, RAB40AL, VCL, TSPAN31, DUSP10, OIP5, DACT1, EDC4, RCOR2, BBS9, RARG, RPL18,
BBS10, AKT1S1, SRSF5, KAT7, BRD2, LPGAT1, MCTS1, CNTN5, ACOT2, UBE2L6, BAMBI, RAB4B, HTATIP2, FZD1, MAP3K2, ADAM23, HSF5, BBS5, FAM120B, GRAP2, TRAK1, HOXD4, RNF20, ANKRD26, RPL6,
DR1, WNT1, DIO3, CLIC5, CCDC80, IPO8, SCAP, PTN, TGOLN2, HSD17B1P1, NMT2, BCLAF1, EBNA1BP2, ALOXE3, RFC2, CRABP2, GPR45, KLF6, CTNNBL1, USP15, VAC14, VGLL3, CLCN3, KDM4C, PRRX2,
PEX16, SH3GLB1, SLCO2A1, ASXL2, DCP1A, THOC1, PIAS3, CCAR1, CISD1, PTGES2, RPL27A, SULT2A1, WDFY2, HOXA4, EDN3, DCP2, PTGDR, ADAM28, CDH11, KAT5, RNF138, EGFL6, CCNE1, PROK2, CASQ1,
ADAMTS8, UQCRC1, BCL2L1, SULT1E1, CUL3, MAGED2, CAMKK2, HEY1, MYC, TOB2, FZD7, TRPV1, NR2C1, YAP1, KDM2B, MCHR2, FZD2, CASP7, APOD, ZFP36L2, DUSP12, SMOC1, WNT6, PARN, TLL1,
OXSM, DICER1, HELZ, HNRNPU, CD74, BANP, CYTH2, CALCRL, ARHGEF19
